Npas1 (neuronal PAS domain protein 1)
Mus musculus, TFLink, small-scale evidence

Targets (1):
- Th (tyrosine hydroxylase): inferred by curator [TRRUST]; PMID 29087512, 17457889
